# negative regulation of transmembrane transport

Organism: Mus musculus
Source: Gene Ontology annotations
Aspect: biological process
Evidence codes: IEA electronic annotation; ISO sequence orthology

Any process that stops, prevents, or reduces the frequency, rate or extent of the directed movement of a solute from one side of a membrane to the other.

Genes annotated directly (3):
- Stk39 (serine/threonine kinase 39): involved in, IEA; ISO
- Osr1 (odd-skipped related transcription factor 1): involved in, IEA; ISO
- Cttnbp2nl (CTTNBP2 N-terminal like): acts upstream of or within, ISO

Further genes annotated to more specific terms (138):
Nedd4l, Cers1, Lmbrd1, Ace, Tgfb2, Arl6ip5, Ppp3cc, Rhoq, Tlr9, Ostn, Pcsk9, Kcnh2, Gopc, Cartpt, Ppp3r1, Grk6, Prkca, Ywhaq, Appl2, Calm3, Upk3b, Park7, Tgfb1, Ntsr1, Prkcb,
Iscu, Enpp1, Camk2d, Cldn3, Cacna1f, Mtnr1b, Pik3c2a, Kcne5, Calca, Cab39, Pkd2, Fbxo11, Ubqln1, Pea15a, Slc26a5, Epo, Rgs9, Rem1, Rgs2, Map3k7, Hamp2, Slc30a1, Slc43a1, Sln, Tnf,
Fcrl5, Calm2, Grb10, Cav3, Ptprm, Oprl1, Kcne2, Oaz2, Kcnab1, Akt1, Grk2, Trpv1, Snx27, Vdac1, Ctnnd1, Slc43a2, Thbs1, Irs2, Wwp2, Ppp3ca, Bcl2, Pln, Bin1, Sirt6, Zfas1,
Trdn, Oaz1, Kcne3, Fmr1, Arln, Agrn, Crbn, Esr1, Fgf12, Ywhae, Pid1, Sh2b2, Ppp3r2, Erln, Prkce, Inpp5k, Nos1, Ppp3cb, Ank3, Hk1, Dysf, Fabp5, Kcne1, Cabp1, Il1b,
Vdr, Myc, Calm1, Kcnq1, Stxbp3, Gpr35, Nedd4, Mmp9, Oaz3, Pten, Ucp2, Akt2, Ahr, Ptger3, Sestd1, Fxyd2, Rgs4, Cav1, Cacnb3, Ahi1, Gsk3a, Gsto1, Cbarp, Commd1, Ubr3,
Ddi2, Mrln, Lep, Hamp, Drd3, Mcub, Tmbim6, Kcnrg, Atp1a2, Fkbp1b, Mtor, Kel, Atp7a

Identifier: GO:0034763
Synonyms: down regulation of transmembrane transport; down-regulation of transmembrane transport; downregulation of transmembrane transport; negative regulation of membrane transport
Parent terms: is a regulation of transmembrane transport; is a negative regulation of cellular process; is a negative regulation of transport
Regulates: negatively regulates transmembrane transport
Child terms with annotated genes: negative regulation of L-glutamate import across plasma membrane (2); negative regulation of long-chain fatty acid import across plasma membrane (4); negative regulation of D-glucose transmembrane transport (30); negative regulation of monoatomic ion transmembrane transport (98); negative regulation of glycine import across plasma membrane (2); negative regulation of polyamine transmembrane transport (3); negative regulation of L-leucine import across plasma membrane (2); negative regulation of phosphate transmembrane transport (2)
